microRNA set: GUUUUGC
Species: Homo sapiens
Database: miEAA, miRBase Seed family mature

microRNAs (3):
- hsa-miR-19b-2-5p
- hsa-miR-19a-5p
- hsa-miR-19b-1-5p
